GO term: serine C-palmitoyltransferase activity
Species: Danio rerio
Database: Gene Ontology annotations
Description: Catalysis of the reaction: L-serine + H+ + palmitoyl-CoA = 3-dehydrosphinganine + CO2 + CoA.
Identifier: GO:0004758
Parent terms: is a C-palmitoyltransferase activity
Aspect: molecular function
Evidence codes: IBA biological aspect of ancestor; IEA electronic annotation; ISS sequence or structural similarity

Genes annotated directly (4):
- sptlc3 (serine palmitoyltransferase, long chain base subunit 3): enables, IEA
- sptssa (serine palmitoyltransferase, small subunit A): contributes to, IBA | enables, ISS
- sptlc2a (serine palmitoyltransferase, long chain base subunit 2a): enables, IEA
- sptssb (serine palmitoyltransferase, small subunit B): contributes to, ISS; IBA
